developmental and epileptic encephalopathy 101
Caenorhabditis elegans, Alliance of Genome Resources disease annotations

A developmental and epileptic encephalopathy characterized by early infantile epileptic encephalopathy and severe global developmental delay that has material basis in homozygous mutation in the GRIN1 gene on chromosome 9q34.

Identifier: DOID:0070387
Synonyms: DEE101; early infantile epileptic encephalopathy 101
Parent terms: is a autosomal recessive disease; is a developmental and epileptic encephalopathy
Evidence codes: IEA electronic annotation

Associated genes (1):
- nmr-1 (LITAF domain-containing protein): implicated via orthology, IEA based on GRIN1 (Hsa)
